Galactosyltransferase (GALT)
Therapeutic Target Database, clinical trial target



Drugs by highest clinical status
Phase 3: Algenpantucel-L
